Gene set: Norum disease
Species: Homo sapiens
Database: Enrichr library Rare Diseases GeneRIF ARCHS4 Predictions
Set type: genes associated with a disease
Resource: https://www.ncbi.nlm.nih.gov/gene/about-generif

Genes (200):
A1BG, A1CF, A2M, ABCC2, ABCC6, ABCG5, ABCG8, ACOX2, ACSM5, ACSS3, ADH1A, ADH4, ADH6, AFM, AFP, AGFG2, AGT, AGXT, AHSG, AKR1C4, ALB, ALDH4A1, AMBP, AMDHD1, ANG,
ANGPTL3, ANGPTL8, AOX1, APOA2, APOA5, APOB, APOC1, APOC2, APOC3, APOC4-APOC2, APOF, APOH, APOM, ARHGEF10L, ARSL, ASGR1, ASGR2, ASL, ATRN, BPIFB2, C2, C2orf72, C3, C3P1, C4A,
C4B, C4BPA, C4B_2, C5, C6, C8A, C8B, C9, CFB, CFHR3, CFHR5, CFI, CIDEB, COL27A1, CP, CPB2, CPN1, CRYAA, CYP27A1, CYP2C8, CYP2C9, CYP2D6, CYP2E1, CYP4A11, DPYS,
DUSP9, F10, F11, F12, F2, F5, F7, F9, FGA, FGB, FGFR4, FGG, FGL1, FMO5, FTCD, G6PC1, GCKR, GJB1, GLTPD2, GLUD1, GLYCTK, GPC3, GPT2, GYS2, HAO1,
HGD, HGFAC, HMGCS2, HNF4A, HNMT, HP, HPD, HPN, HPR, HPX, HSD17B6, HYAL1, IGF2, IGFBP1, INHBC, ITIH1, ITIH2, ITIH3, ITIH4, KLB, KNG1, MASP2, MAT1A, MBL2, MLXIPL,
MST1, MST1L, MST1P2, MTND4P20, NEU4, NOTUM, NR0B2, NR1I2, NR5A1, OAF, ORM1, ORM2, PAH, PC, PCK2, PCSK6, PCSK9, PCYT2, PGLYRP2, PIPOX, PLA2G12B, PLG, POR, PROC, PRODH2,
PROS1, RAB17, RBP4, RGN, RP11-903H12.5, RP4-608O15.3, RP5-966M1.6, RRBP1, SAA4, SARDH, SDS, SEC16B, SELENOP, SEMA4G, SERPINA1, SERPINA11, SERPINA3, SERPINA4, SERPINA5, SERPINA7, SERPINC1, SERPIND1, SERPINF1, SERPINF2, SLC12A4,
SLC13A5, SLC17A2, SLC17A9, SLC22A1, SLC22A7, SLC25A47, SLC26A1, SLC2A2, SLC38A3, SLC39A14, SLC5A9, SMLR1, SNTB1, SULT2A1, TAT, TF, TFR2, TM4SF5, TMPRSS6, UGT1A4, UGT2B10, UGT2B7, UNC93A, UROC1, VTN
